T64-Ovaries Female 2W
Rattus norvegicus, Enrichr library MoTrPAC 2023

Set type: genes responding to endurance training in rat tissues
Resource: https://motrpac-data.org/

Up-regulated or higher (11):
Rplp1l3, Arl3, Pdk3, Dpy30, Hoxa11, Nap1l1, Fkbp3, Col17a1, Med21, Cbx3, Serpina3l

Down-regulated or lower (5):
- AABR07004993.1
- Pigg (phosphatidylinositol glycan anchor biosynthesis, class G)
- RF00100
- AABR07040288.1
- Slc29a2 (solute carrier family 29 member 2)
